# DNASE1

Organism: Homo sapiens
Source: Harmonizome dataset Pathway Commons Protein-Protein Interactions
Set type: interacting protein
Association: protein-protein associations from low-throughput or high-throughput protein-protein interaction data
Measurement: association by data aggregation

deoxyribonuclease I. This gene encodes a member of the DNase family. This protein is stored in the zymogen granules of the nuclear envelope and functions by cleaving DNA in an endonucleolytic manner. At least six autosomal codominant alleles have been characterized, DNASE1*1 through DNASE1*6, and the sequence of DNASE1*2 represented in this record. Mutations in this gene have been associated with systemic lupus erythematosus (SLE), an autoimmune disease. A recombinant form of this protein is used to treat the one of the symptoms of cystic fibrosis by hydrolyzing the extracellular DNA in sputum and reducing its viscosity. Alternate transcriptional splice variants of this gene have been observed but have not been thoroughly characterized. [provided by RefSeq, Jul 2008] (NCBI Entrez Gene Database, 1773)

Genes (4):
- ACTA1 (actin alpha 1, skeletal muscle)
- ACTA2 (actin alpha 2, smooth muscle)
- ACTB (actin beta)
- ACTG1 (actin gamma 1)

Link: http://www.ncbi.nlm.nih.gov/gene/1773
